ubiquitin-dependent protein catabolic process via the C-end degron rule pathway
Drosophila melanogaster, Gene Ontology annotations

The chemical reactions and pathways resulting in the breakdown of a protein or peptide covalently tagged with ubiquitin, via the DesCEND (destruction via C-end degron) pathway. In the DesCEND pathway, C-terminal residues (C-end degrons) in substrates are recognized by Cul2-RING and Cul4-RING E3 ligases, whereupon the substrates are linked to ubiquitin and then delivered to the proteasome for degradation. C-end degrons can be present in full-length proteins, truncated proteins or proteolytically cleaved forms.

Identifier: GO:0140627
Synonyms: DesCEND
Parent terms: is a proteasome-mediated ubiquitin-dependent protein catabolic process
Aspect: biological process
Evidence codes: IBA biological aspect of ancestor

Genes annotated directly (2):
- Cul2 (Cullin 2): involved in, IBA
- EloB (Elongin B): involved in, IBA
